GO term: xenobiotic transport across blood-brain barrier
Species: Sus scrofa
Database: Gene Ontology annotations
Description: The directed movement of a xenobiotic through the blood-brain barrier.
Identifier: GO:1990962
Parent terms: is a xenobiotic transport; is a transport across blood-brain barrier
Aspect: biological process
Evidence codes: IBA biological aspect of ancestor; IEA electronic annotation

Genes annotated directly (3):
- A0A900QS94: involved in, IBA
- ABCC1 (ATP binding cassette subfamily C member 1): involved in, IEA
- ABCG2A (ATP binding cassette subfamily G member 2A): involved in, IBA
